Organism: Bos taurus
Source: Gene Ontology annotations
Aspect: biological process
Evidence codes: IBA biological aspect of ancestor; IEA electronic annotation; ISS sequence or structural similarity

Genes annotated directly (4):
- CGAS (cyclic GMP-AMP synthase): involved in, IBA
- DHX9 (DExH-box helicase 9): involved in, IEA; ISS
- PQBP1 (polyglutamine binding protein 1): involved in, ISS
- ZC3HAV1 (zinc finger CCCH-type containing, antiviral 1): involved in, IBA

Genes annotated directly: involved in, IEA (4):
IFIH1, LOC100139670, MUL1, STING1

GO term: cellular response to exogenous dsRNA
Any process that results in a change in state or activity of a cell (in terms of movement, secretion, enzyme production, gene expression, etc.) as a result of an exogenous double-stranded RNA stimulus.
Identifier: GO:0071360
Synonyms: cellular response to exogenous double-stranded RNA
Parent terms: is a response to exogenous dsRNA; is a cellular response to dsRNA
